Organism: Homo sapiens
Source: Enrichr library Virus-Host PPI P-HIPSTer 2020
Set type: human proteins that interact, or are predicted to interact, with a virus or viral protein
Resource: http://phipster.org/

Genes (33):
STAT1, VCP, MSN, STAT3, UBC, ARHGEF4, YWHAG, YWHAQ, RAD23B, SFN, CTNNB1, ELAVL1, SUMO2, CDK2, TUBA1B, EP300, LILRB2, EGFR, PSMD4, VARS1, XIAP, YWHAZ, YWHAB, TUBA1A, SRC,
YWHAH, BRCA1, EZR, YWHAE, UBD, GRB2, ATM, CLTC

Gene list: Vesicular stomatitis Indiana virus NS protein
